Organism: Homo sapiens
Source: GenCC gene-disease validity submissions

Genes (1):
- KCTD17 (potassium channel tetramerization domain containing 17): limited (autosomal dominant, Ambry Genetics); strong (autosomal dominant, Labcorp Genetics (formerly Invitae)) PMID:25983243 PMID:30579817; strong (autosomal dominant, PanelApp Australia) PMID:25983243 PMID:30579817

Disease: myoclonic dystonia 26
Identifier: MONDO:0014620
